PMC5287109-supp Gad.290940.116 Supplemental Table 4.xls-list-AXL PROGRAM AXL
Homo sapiens, Enrichr library Rummagene kinases

Study: PMC5287109
Set type: gene sets mined from supplementary tables of open-access papers
Resource: https://rummagene.com/

Genes (98):
AXL, RAB36, CHI3L1, STRA6, MT2A, NNMT, PPFIBP1, S100A6, SPHK1, MTHFD2, TREM1, P4HA2, SESN2, MT1X, S100A16, CRIP1, SERPINE1, CIB1, DDR1, PFKFB4, CITED1, NGFR, ARHGEF2, TRIML2, TENT5A,
CD82, FSTL3, IL18BP, PLEC, FOSL1, SEC14L2, S100A4, JMJD6, CD52, SLC16A3, GPC1, GADD45A, SLC25A37, ESYT2, TUT7, AIM2, CADM1, UPP1, UCN2, TYMP, TMEM45A, GBE1, SPATA13, MAP1B, IGFBP3,
LCN2, BACH1, HAPLN3, SDC4, DRAP1, PLAUR, LOXL2, CFB, PEA15, CTNNA1, PHLDA2, CD109, LTBP3, NECTIN2, S100A10, TNFRSF12A, CDKN1A, SLC16A6, GLRX2, UBE2C, FGFRL1, UBE2J1, ENO2, GNB2, GEM,
PDXK, ERO1A, ZYX, SLC2A1, DBNDD2, COL6A2, TIMP1, PPL, PMAIP1, SLC22A4, ANGPTL4, TMSB10, RIN1, TRIM47, HPCAL1, CARD19, SOD2, RHOC, TBC1D8, FN1, SH3BGRL3, COL6A1, GLRX
